Organism: Homo sapiens
Source: MSigDB 2026.2.Hs, GO biological process

Members (10):
AFF3, OSR1, OSR2, PITX1, RARG, TBX4, TFAP2B, TWIST1, WNT7A, ZBTB16

Gene set: GOBP_HINDLIMB_MORPHOGENESIS
hindlimb morphogenesis
Exact source: GO:0035137
